Gene list: Kuramochi
Species: Homo sapiens
Database: Enrichr library DepMap WG CRISPR Screens Sanger CellLines 2019
Set type: genes whose CRISPR knockout reduces the fitness of a cancer cell line
Resource: https://depmap.org/

Genes (348):
ABLIM3, ACO2, ACTR8, ADAR, ADH5, ADHFE1, AGAP7P, AHCYL1, AIFM1, AK4, AKTIP, ALG13, ANKRD54, AP3M1, ARFRP1, ARID2, ARPC1A, ARPC3, ASH2L, ATP11C, ATP23, ATP5F1B, ATP5F1C, ATP5MGL, ATP5PB,
ATP5PD, BAG4, BAP1, BIRC2, BMP2K, BOD1L1, BORA, BPTF, BRD7, BRI3, BRPF1, BTF3, BUD13, C12orf75, C1QTNF9, C1QTNF9B, CCDC107, CCDC12, CCDC174, CCNB1, CCNE1, CCNL1, CDCA3, CDCA5, CDK12,
CDK2, CENATAC, CEND1, CENPO, CENPT, CEP192, CEPT1, CFLAR, CHD8, CKS2, CLASRP, CMC1, COG1, COX6A1, COX7C, COXFA4, CRIPTO, CRLS1, CSNK2A3, CTDNEP1, CTU1, CWF19L2, CYFIP1, DCP2, DDA1,
DDI2, DDX11, DDX28, DEFA4, DEFB114, DHRSX, DHX33, DMRTC1B, DNAJA1, DNAJC19, DNM1L, DPY30, DRD5, E2F3, EAPP, EDC4, EIF4G2, ELOF1, ETFRF1, EXOC5, F8A3, FAM133B, FAM168A, FDPS, FERMT2,
FMC1-LUC7L2, FNBP4, FTH1, FZD8, GFER, GFPT1, GLE1, GLRX3, GMNN, GNG5, GPX4, H2AC1, H2AC12, H2AC18, H2AC19, H2AC20, H2AC25, H2AC7, H2BC5, H4C2, HAPLN2, HGS, HLA-DRB1, HNRNPA2B1, HOXD13,
HRK, HSP90B1, IDI1, IER3IP1, IFT81, INO80B, INO80C, INTS10, INTS12, INTS14, INTS15, INTS5, IPO7, IPPK, IQCB1, ISCA2, ISY1-RAB43, ITGAV, KANSL1, KDM2A, KIDINS220, KLF5, KLRC2, KRT8, KRTAP12-4,
KRTAP4-8, KRTAP9-6, LCE2B, LCE5A, LCMT1, LENG8, LGALS9, LGALS9C, LLPH, LMO7DN, LPGAT1, LRPPRC, LSM10, LUC7L2, MAD2L1BP, MAGEA2, MAP3K7, MCCD1, MCTS1, MED26, MED29, MEIOC, METAP1, METTL15, MICOS10,
MKRN1, MMS19, MRGPRX3, MRPL17, MRPL35, MRPL39, MRPL43, MRPL47, MRPL57, MRPL58, MRPS11, MSTO1, MT1B, MTMR6, MTPAP, NAA25, NAA30, NACA, NASP, NBAS, NCKAP1, NDUFA11, NELFA, NELFE, NFATC2IP,
NFYA, NFYB, NGLY1, NOL11, NOP2, NOP9, NSMCE2, NSMCE3, NSMCE4A, NSUN4, NUDCD3, NUP58, NXF2, NXT1, OIP5, OPN1LW, OSBP, OTUD6B, PA2G4, PAF1, PARD3, PARD6B, PAX8, PDCL, PELO,
PGAP6, PHF23, PHGR1, PIGC, PIP5K1A, PKN2, POLR3D, POLRMT, PPIE, PPP1R15B, PPP4R2, PPP4R3A, PQBP1, PRAC1, PRAMEF1, PRAMEF11, PRB1, PRB4, PRDM10, PRKRA, PSG4, PSMC5, PSMD8, PSMG1, PTMA,
PZP, QRSL1, RAB1A, RANBP1, RANBP2, RBM10, RCC1L, RDM1, RELA, RIF1, RMI2, RNF103-CHMP3, RNF168, RNF4, RPAIN, RPN1, RPS19BP1, RPUSD4, RSPH9, SARNP, SCARB2, SCNM1, SFSWAP, SKA3, SKP2,
SLC25A38, SLC25A5, SLF2, SMARCA4, SMG7, SNAP23, SNRPC, SOCS3, SOD2, SORL1, SRF, STARD7, SUPT4H1, TAF13, TBL1XR1, TCERG1, TDG, TIMCC, TLK2, TM2D2, TMEM258, TOR1AIP2, TRAF2, TRAPPC13, TRIM37,
TRIR, TSTD2, TUBG2, UBA6, UBAP2L, UBC, UBE2H, UFC1, UFL1, UNC50, UQCR11, UQCRH, USE1, USP1, USP14, USP18, USP36, USP8, VHL, VPS16, VPS37A, VPS52, VPS53, VRK1, VTI1B,
WAPL, WDR26, WDR46, WDR7, WNT6, XAGE3, XPR1, XRN1, YARS2, YEATS2, YPEL5, YWHAZ, YY1, ZC3H13, ZC3H18, ZFC3H1, ZMAT2, ZMAT5, ZNF143, ZNF236, ZNF593, ZNF705D, ZRSR2
